Organism: Caenorhabditis elegans
Source: WormEnrichr library GO Biological Process GeneRIF
Set type: genes linked to the term through PubMed papers that mention both

Genes (106):
- acl-8 (Phospholipid/glycerol acyltransferase domain-containing protein)
- acl-9 (Phospholipid/glycerol acyltransferase domain-containing protein)
- ani-1 (Anillin-like protein 1)
- apr-1 (Adenomatous polyposis coli protein;Adenomatous polyposis coli protein-related protein 1)
- aspm-1 (Calponin-homology (CH) domain-containing protein)
- bar-1 (Beta-catenin/armadillo-related protein 1)
- bus-18 (Lysophosphatidylinositol acyltransferase 10)
- cdc-42 (Cell division control protein 42 homolog)
- cdk-2 (Cyclin-dependent kinase 2;cyclin-dependent kinase)
- ceh-16 (Homeobox protein engrailed-like ceh-16)
- ceh-34 (Homeobox protein ceh-34)
- ces-1 (C2H2-type domain-containing protein)
- cgef-1 (DH domain-containing protein)
- chin-1 (Chimerin 2)
- cls-1 (Protein CLASP-1)
- cls-2 (Protein CLASP-2;TOG domain-containing protein)
- cls-3 (Protein CLASP-3)
- cmd-1 (Calmodulin;EF-hand domain-containing protein)
- cnt-2 (Arf-GAP with ANK repeat and PH domain-containing protein cnt-2)
- csnk-1 (Casein kinase I gamma)
- cul-2 (Cullin-2)
- cwn-1 (Protein Wnt-1)
- cye-1 (G1/S-specific cyclin-E)
- dhc-3 (Dynein Heavy Chain)
- dnc-1 (Dynactin subunit 1;Dynein associated protein domain-containing protein)
- dpy-22 (Mediator of RNA polymerase II transcription subunit 12)
- dsh-2 (DiSHevelled related)
- dyrb-1 (Dynein light chain roadblock)
- eat-16 (RGS domain-containing protein;Regulator of G-protein signaling 7)
- eff-1 (Protein kinase domain-containing protein)
- egl-19 (Voltage-dependent L-type calcium channel subunit alpha)
- egl-5 (Homeobox protein egl-5)
- erg-28 (putative ergosterol biosynthetic protein 28 homolog)
- eya-1 (Protein phosphatase eya-1)
- fli-1 (Protein flightless-1 homolog)
- frk-1 (Fer-related kinase 1)
- goa-1 (Guanine nucleotide-binding protein G(o) subunit alpha)
- gpa-1 (Guanine nucleotide-binding protein alpha-1 subunit)
- gpa-16 (Guanine nucleotide-binding protein alpha-16 subunit)
- gpb-1 (Guanine nucleotide-binding protein subunit beta-1;WD_REPEATS_REGION domain-containing protein)
- gpr-1 (G-protein regulator 1)
- gpr-2 (G-protein regulator 2)
- grp-1 (GTP exchange factor for ARFs 1)
- ham-1 (Stork-head box protein ham-1)
- hlh-14 (Helix-loop-helix protein 14)
- ipla-1 (Intracellular phospholipase A1)
- kin-19 (Casein kinase I isoform alpha)
- let-19 (Mediator of RNA polymerase II transcription subunit 13)
- let-711 (CCR4-NOT transcription complex subunit let-711)
- let-99 (Protein let-99)
- lgl-1 (Lethal giant larvae homologue 2 domain-containing protein)
- lin-17 (Frizzled-4)
- lin-22 (Helix-loop-helix protein lin-22)
- lin-32 (Protein lin-32)
- lin-35 (Retinoblastoma-like protein homolog lin-35)
- lin-5 (Spindle apparatus protein lin-5)
- lit-1 (Serine/threonine kinase NLK)
- mbk-2 (Dual specificity tyrosine-phosphorylation-regulated kinase mbk-2)
- mec-10 (Degenerin mec-10)
- mei-1 (Meiotic spindle formation protein mei-1)
- mes-1 (Protein mes-1)
- mex-5 (Zinc finger protein mex-5)
- mex-6 (Zinc finger protein mex-6)
- mig-14 (Protein wntless homolog)
- mig-5 (Segment polarity protein dishevelled homolog mig-5)
- mir-71 (ncRNA)
- mom-5 (Protein mom-5)
- mpk-1 (Mitogen-activated protein kinase mpk-1)
- mrg-1 (Mortality factor related protein 1)
- nhr-25 (Nuclear hormone receptor family member nhr-25)
- nmy-2 (Myosin-11)
- pac-1 (GTPase-activating protein pac-1;PH domain-containing protein;Rho-GAP domain-containing protein)
- pal-1 (Homeobox protein pal-1)
- par-1 (Serine/threonine-protein kinase par-1)
- par-2 (RING-type domain-containing protein)
- par-3 (PDZ domain-containing protein;Partitioning defective protein 3)
- par-4 (Serine/threonine-protein kinase par-4)
- par-5 (14-3-3 domain-containing protein;14-3-3-like protein 1)
- par-6 (Partitioning defective protein 6)
- pig-1 (Maternal embryonic leucine zipper kinase)
- pkc-3 (Protein kinase C-like 3)
- plk-1 (Serine/threonine-protein kinase plk-1)
- plk-2 (Serine/threonine-protein kinase plk-2)
- pop-1 (Protein pop-1)
- ppk-1 (PIPK domain-containing protein)
- pry-1 (Axin-like protein pry-1)
- psa-3 (Transcriptional coregulator psa-3)
- rab-5 (small monomeric GTPase)
- rga-3 (Rho-GAP domain-containing protein)
- rga-4 (Rho-GAP domain-containing protein)
- ric-8 (Chaperone ric-8;Synembryn;Synembryn-A)
- slo-1 (BK channel;Calcium-activated potassium channel slo-1)
- slo-2 (RCK N-terminal domain-containing protein)
- spat-1 (Protein aurora borealis)
- src-1 (Tyrosine protein-kinase src-1)
- sys-1 (Beta-catenin homolog sys-1)
- tbx-2 (T-box protein 2)
- tcc-1 (Ribosome-binding protein 1)
- tcl-2 (T-cell defective protein 2)
- tir-1 (ADP-ribosyl cyclase/cyclic ADP-ribose hydrolase;NAD(+) hydrolase tir-1;Sterile alpha and TIR motif-containing protein 1)
- toe-2 (Target of ERK kinase mpk-1)
- unc-2 (Voltage-dependent calcium channel type A subunit alpha-1)
- wrm-1 (Armadillo repeat-containing protein wrm-1)
- zhp-3 (Zip homologous protein 3)
- zyg-1 (putative serine/threonine-protein kinase zyg-1)
- zyg-11 (Early embryogenesis protein zyg-11)

Set: asymmetric stem cell division (GO:0098722)
